# response to nerve growth factor

Organism: Homo sapiens
Source: Harmonizome dataset GO Biological Process Annotations 2025
Set type: biological process
Association: gene-biological process associations from curated gene annotations
Measurement: association by literature curation

A process that results in a change in state or activity of a cell or an organism (in terms of movement, secretion, enzyme production, gene expression, etc.) as a result of a nerve growth factor stimulus. (Gene Ontology, GO_1990089)

Genes (14):
- CIB1 (calcium and integrin binding 1)
- EHD1 (EH domain containing 1)
- MAPT (microtubule associated protein tau)
- NTRK3 (neurotrophic receptor tyrosine kinase 3)
- RAP1A (RAP1A, member of RAS oncogene family)
- NTRK1 (neurotrophic receptor tyrosine kinase 1)
- KIDINS220 (kinase D interacting substrate 220)
- RAB35 (RAB35, member RAS oncogene family)
- STMN2 (stathmin 2)
- MAGI2 (membrane associated guanylate kinase, WW and PDZ domain containing 2)
- RAPGEF1 (Rap guanine nucleotide exchange factor 1)
- RAPGEF2 (Rap guanine nucleotide exchange factor 2)
- AKT1 (AKT serine/threonine kinase 1)
- ACAP2 (ArfGAP with coiled-coil, ankyrin repeat and PH domains 2)

Link: http://amigo.geneontology.org/amigo/term/GO:1990089
